fibrous histiocytoma
Mus musculus, Alliance of Genome Resources disease annotations

A benign tumor composed, wholly or in part, of cells with the morphologic characteristics of HISTIOCYTES and with various fibroblastic components. Fibrous histiocytomas can occur anywhere in the body. When they occur in the skin, they are called dermatofibromas or sclerosing hemangiomas. (From DeVita Jr et al., Cancer: Principles & Practice of Oncology, 5th ed, p1747)

Identifier: DOID:4415
Synonyms: Benign Fibrous Histiocytomas; Cutaneous Histiocytoma; Cutaneous Histiocytomas; Dermatofibroma; Dermatofibromas; Fibrous Histiocytomas
Parent terms: is a histiocytoma
Child terms with annotated genes: diaphyseal medullary stenosis with malignant fibrous histiocytoma (1)
Evidence codes: IEA electronic annotation

Associated genes (1):
- Mfhas1 (malignant fibrous histiocytoma amplified sequence 1): marker via orthology, IEA based on MFHAS1 (Hsa)

Further genes annotated to more specific terms (1):
Mtap
